Organism: Homo sapiens
Source: Harmonizome dataset CTD Gene-Chemical Interactions
Set type: chemical
Association: gene-chemical associations by manual literature curation
Measurement: association by literature curation

Genes (19):
- TP53 (tumor protein p53)
- PTGS2 (prostaglandin-endoperoxide synthase 2)
- BAD (BCL2 associated agonist of cell death)
- PPARG (peroxisome proliferator activated receptor gamma)
- YWHAE (tyrosine 3-monooxygenase/tryptophan 5-monooxygenase activation protein epsilon)
- CDKN1A (cyclin dependent kinase inhibitor 1A)
- RB1 (RB transcriptional corepressor 1)
- TNFSF10 (TNF superfamily member 10)
- TNNI3 (troponin I3, cardiac type)
- ALOX5 (arachidonate 5-lipoxygenase)
- CDKN1B (cyclin dependent kinase inhibitor 1B)
- CASP3 (caspase 3)
- BIRC3 (baculoviral IAP repeat containing 3)
- CASP9 (caspase 9)
- MMP2 (matrix metallopeptidase 2)
- CASP8 (caspase 8)
- MAPK3 (mitogen-activated protein kinase 3)
- MAPK1 (mitogen-activated protein kinase 1)
- SLC31A1 (solute carrier family 31 member 1)

Set: 4-(5-(4-chlorophenyl)-3-(trifluoromethyl)-1H-pyrazol-1-yl)benzenesulfonamide
Link: http://ctdbase.org/detail.go?type=chem&acc=C119130
